# 11973655-Table4

Organism: Homo sapiens
Source: Harmonizome dataset GeneSigDB Published Gene Signatures
Set type: PubMedID
Association: gene-PubMedID associations by PubMedID of publication reporting gene signature
Measurement: association by data aggregation

Genes (18):
GRB2, ARHGAP4, SHB, KRT8, CTNNA1, AOX1, HINT1, IL1RN, IGFBP2, MAPK9, CTNNB1, IGHM, ST13, GNAI1, LDHA, SLC25A5, COL6A1, NME4

Study: PMID:11973655
Link: http://genesigdb.org/genesigdb/signaturedetail.jsp?signatureId=11973655-Table4
